sensitive to salt stress
Schizosaccharomyces pombe, PomBase single-locus phenotype annotations

A cell phenotype observed in the vegetative growth phase of the life cycle in which cells show increased sensitivity to a salt stress.

Identifier: FYPO:0000271
Synonyms: hypersensitive to salt stress; sensitive to salt stress during vegetative growth
Parent terms: is a sensitive to osmotic stress

Genes whose perturbation gives this phenotype (114):
- aah3 (GPI-anchored glycosyl hydrolase family 13 protein): aah3delta (deletion, cell growth assay) PMID:18684775
- arp42 (SWI/SNF and RSC complex subunit Arp42): arp42delta (deletion, cell growth assay) PMID:18684775
- ask1 (DASH complex subunit Ask1): ask1delta (deletion, cell growth assay) PMID:18684775
- atb2 (tubulin alpha 2): atb2delta (deletion, cell growth assay) PMID:18684775
- atf1 (Atf-CREB family transcription factor Atf1): atf1::ura4 (disruption, cell growth assay) PMID:9135083; atf1delta (deletion, cell growth assay) PMID:8824587; atf1delta (deletion, cell growth assay) PMID:12221110; 2 more
- atm1 (ABC family Fe transporter Atm1): atm1delta (deletion, cell growth assay) PMID:16849797
- bch1 (ChAPs family protein): bch1delta (deletion, cell growth assay) PMID:27974503
- caf1 (CCR4-NOT core DEDD family RNase subunit Caf1): caf1delta (deletion, cell growth assay) PMID:18684775
- cdc25 (protein tyrosine phosphatase Cdc25): cdc25-9A (amino_acid_mutation, Not assayed or wild type, cell growth assay) PMID:18272791
- cfr1 (CHS5-like protein Cfr1): cfr1delta (deletion, cell growth assay) PMID:27974503
- coq10 (ubiquinone-binding protein Coq10): coq10delta (deletion, cell growth assay) PMID:18684775
- coq11 (ubiquinone biosynthesis protein Coq11): coq11delta (deletion, cell growth assay) PMID:18684775
- coq12 (NADH-dependent flavin oxidoreductase): coq12delta (deletion, cell growth assay) PMID:18684775
- coq4 (ubiquinone biosynthesis protein Coq4): coq4delta (deletion, cell growth assay) PMID:18684775
- coq7 (ubiquinone biosynthesis protein Coq7): coq7delta (deletion, cell growth assay) PMID:18684775
- cph1 (Clr6 histone deacetylase-associated PHD protein-1 Cph1): cph1delta (deletion, cell growth assay) PMID:18684775
- cyr1 (adenylate cyclase): cyr1delta (deletion, cell growth assay) PMID:12715160
- cys11 (cysteine synthase): cys11delta (deletion, cell growth assay) PMID:18684775
- dad2 (DASH complex subunit Dad2): dad2delta (deletion, cell growth assay) PMID:18684775
- dad5 (DASH complex subunit Dad5): dad5delta (deletion, cell growth assay) PMID:18684775
- dbp2 (DEAD-box ATP-dependent RNA helicase DBP2): dbp2-i2delta (partial_nucleotide_deletion, Not assayed or wild type, cell growth assay) PMID:26670050
- elp3 (elongator complex histone acetyltransferase subunit Elp3): elp3delta (deletion, cell growth assay) PMID:23874237
- fic1 (contractile ring-membrane anchor Fic1): fic1delta (deletion, cell growth assay) PMID:18684775
- ftp105 (Ubp5 interacting protein Ftp10): hid1delta (deletion, cell growth assay) PMID:18684775
- gad8 (serine/threonine protein kinase (AGC family) Gad8): gad8delta (deletion, microscopy) PMID:12805221; gad8delta (deletion, cell growth assay) PMID:17261596; gad8-T387A (amino_acid_mutation, Not assayed or wild type, cell growth assay) PMID:24247430; 4 more
- gcn5 (SAGA complex histone acetyltransferase catalytic subunit Gcn5): gcn5delta (deletion, cell growth assay) PMID:23874237
- gcs1 (glutamate-cysteine ligase Gcs1): gcs1delta (deletion, cell growth assay) PMID:18684775
- git3 (G-protein-coupled receptor Git3): git3delta (deletion, cell growth assay) PMID:12715160
- gpa2 (heterotrimeric G protein alpha-2 subunit Gpa2): gpa2delta (deletion, cell growth assay) PMID:12715160
- gpd1 (glycerol-3-phosphate dehydrogenase Gpd1): gpd1delta (deletion, Substance quantification) PMID:24634168; gpd1delta (deletion, cell growth assay) PMID:8825100
- gyp1 (GTPase-activating protein Gyp1): gyp1delta (deletion, cell growth assay) PMID:18684775
- hal4 (serine/threonine protein kinase Hal4): hal4-1 (amino_acid_mutation, Not assayed or wild type, cell growth assay) PMID:16164595; hal4delta (deletion, cell growth assay) PMID:16164595; hal4delta (deletion, cell growth assay) PMID:15870269; 1 more
- hem25 (glycine transporter Hem25): hem25delta (deletion, cell growth assay) PMID:18684775
- hmt2 (sulfide-quinone oxidoreductase): hmt2delta (deletion, cell growth assay) PMID:18684775
- int6 (translation initiation factor): int6delta (deletion, cell growth assay) PMID:11071923
- kin1 (MARK/PAR-1 kinase Kin1): kin1delta (deletion, cell growth assay) PMID:18684775; kin1delta (deletion, cell growth assay) PMID:20624220
- lcf1 (long-chain-fatty-acid-CoA ligase Lcf1): lcf1delta (deletion, cell growth assay) PMID:12684881
- leu5 (coenzyme A transporter): leu5delta (deletion, cell growth assay) PMID:18684775
- lvs1 (beige protein 1): lvs1delta (deletion, cell growth assay) PMID:28944093
- mak2 (phosphorelay sensor kinase Mak2): mak2delta (deletion, cell growth assay) PMID:27613427
- mak3 (phosphorelay sensor kinase Mak3): mak3delta (deletion, cell growth assay) PMID:27613427
- met1 (uroporphyrin methyltransferase): met1delta (deletion, cell growth assay) PMID:18684775
- met10 (sulfite reductase NADPH flavoprotein subunit): met10delta (deletion, cell growth assay) PMID:18684775
- mic19 (protein Mic19): mic19delta (deletion, cell growth assay) PMID:18684775
- mid1 (anillin-related medial ring protein Mid1): mid1delta (deletion, cell growth assay) PMID:18684775
- mkh1 (MEK kinase (MEKK) Mkh1): mkh1delta (deletion, cell growth assay) PMID:9199286; mkh1delta (deletion, cell growth assay) PMID:10591634
- myo1 (myosin I myo1): myo1delta (deletion, cell growth assay) PMID:18684775
- myp2 (Myo3-like myosin II heavy chain myp2): myp2::his7 (disruption, Null, cell growth assay) PMID:9398685; myo3::ura4+ (disruption, Not assayed or wild type, cell growth assay) PMID:9459302
- nem1 (Nem1-Spo7 phosphatase complex catalytic subunit Nem1): nem1delta (deletion, cell growth assay) PMID:18684775
- nhe1 (plasma membrane/prospore membrane sodium ion/proton antiporter Nhe1/Sod2): nhe1-Cysteine-less (amino_acid_mutation, Not assayed or wild type, cell growth assay) PMID:24104454; nhe1-T144K (amino_acid_mutation, Not assayed or wild type, cell growth assay) PMID:23836910; nhe1-D145N (amino_acid_mutation, Not assayed or wild type, cell growth assay) PMID:15724441; 29 more
- nse5 (Smc5-6 complex non-SMC subunit Nse5): nse5delta (deletion, cell growth assay) PMID:18684775
- ntu2 (membrane-tethered transcription factor): ntu2delta (deletion, cell growth assay) PMID:18684775
- oma1 (metallopeptidase Oma1): oma1delta (deletion, cell growth assay) PMID:18684775
- pab1 (serine/threonine protein phosphatase PP2A regulatory subunit B-55 Pab1): pab1-4 (unknown, Not assayed or wild type, Substance quantification) PMID:24634168
- pal1 (protein Pal1): pal1delta (deletion, cell growth assay) PMID:18684775
- par1 (serine/threonine protein phosphatase PP2A regulatory subunit B-56 Par1): par1delta (deletion, cell growth assay) PMID:18684775
- pck1 (protein kinase C (PKC)-like Pck1): pck1delta (deletion, cell growth assay) PMID:20624220
- pck2 (protein kinase C Pck2): pck2delta (deletion, cell growth assay) PMID:9199286
- pdt1 (Nramp family Mn(2+) transporter): pdt1delta (deletion, cell growth assay) PMID:18684775
- pek1 (MAP kinase kinase Pek1): pek1delta (deletion, cell growth assay) PMID:10591634
- pho8 (alkaline phosphatase): pho8delta (deletion, cell growth assay) PMID:18684775
- php5 (CCAAT-binding factor complex histone fold subunit Php5): php5delta (deletion, cell growth assay) PMID:18684775
- pik3 (phosphatidylinositol 3-kinase Pik3): pik3::ura4 (disruption, Not assayed or wild type, cell growth assay) PMID:7772832; pik3delta (deletion, cell growth assay) PMID:15189449
- pka1 (cAMP-dependent protein kinase catalytic subunit Pka1): pka1delta (deletion, cell growth assay) PMID:12715160; pka1delta (deletion, cell growth assay) PMID:21869531; pka1delta (deletion, cell growth assay) PMID:21879336; 8 more
- pkd2 (plasma membrane TRP-like calcium ion channel Pkd2): pkd2+ (wild_type, Knockdown, cell growth assay) PMID:31116668
- plb1 (lysophospholipase 1): plb1delta (deletion, cell growth assay) PMID:12715160
- pmk1 (MAP kinase Pmk1): pmk1delta (deletion, cell growth assay) PMID:9135147; pmk1delta (deletion, cell growth assay) PMID:8943330; pmk1delta (deletion, cell growth assay) PMID:10591634
- pmp1 (dual-specificity MAP kinase phosphatase Pmp1): pmp1delta (deletion, cell growth assay) PMID:9427748
- pmr1 (P-type calcium transport ATPase Pmr1): pmr1delta (deletion, cell growth assay) PMID:18684775
- ppb1 (calcium-dependent serine/threonine protein phosphatase calcineurin catalytic subunit Ppb1): ppb1delta (deletion, cell growth assay) PMID:10365961; ppb1delta (deletion, cell growth assay) PMID:12931193; ppb1delta (deletion, cell growth assay) PMID:21811607; 2 more
- ppt1 (para-hydroxybenzoate--polyprenyltransferase Ppt1): ppt1delta (deletion, cell growth assay) PMID:18684775
- ptc4 (mitochondrial serine/threonine protein phosphatase PP2C catalytic subunit Ptc4): ptc4delta (deletion, cell growth assay) PMID:18684775
- pyp1 (protein tyrosine phosphatase Pyp1): pyp1+ (wild_type, Overexpression, cell growth assay) PMID:7501024
- pzh1 (serine/threonine protein phosphatase Pzh1): pzh1delta (deletion, cell growth assay) PMID:22750657
- rad24 (14-3-3 protein Rad24): rad24delta (deletion, cell growth assay) PMID:24451546; rad24+ (wild_type, Overexpression, cell growth assay) PMID:24451546; sam4-Q70* (partial_amino_acid_deletion, Not assayed or wild type, cell growth assay) PMID:19584544
- rav1 (RAVE complex subunit Rav1): rav1delta (deletion, cell growth assay) PMID:18684775
- rav2 (RAVE complex subunit Rav2): rav2delta (deletion, cell growth assay) PMID:18684775
- rga2 (putative Rho-type GTPase-activating protein Rga2): rga2deltaGAP (partial_amino_acid_deletion, Not assayed or wild type, cell growth assay) PMID:18793338; rga2deltaPH&GAP (partial_amino_acid_deletion, Not assayed or wild type, cell growth assay) PMID:18793338; rga2delta (deletion, cell growth assay) PMID:18793338
- rik1 (CLRC ubiquitin ligase complex WD repeat protein Rik1): rik1delta (deletion, cell growth assay) PMID:18684775
- scs7 (sphingolipid alpha-hydroxylase): scs7delta (deletion, cell growth assay) PMID:18684775
- sds23 (protein sds23): sds23delta (deletion, cell growth assay) PMID:21869531
- sec28 (coatomer epsilon subunit protein): sec28delta (deletion, cell growth assay) PMID:18684775
- sep1 (DNA-binding forkhead transcription factor Sep1): sep1-1 (unknown, Not assayed or wild type, cell growth assay) PMID:8505375
- sgf29 (SAGA complex subunit Sgf29): sgf29delta (deletion, cell growth assay) PMID:18684775
- sin1 (MAP kinase-interacting protein Sin1): sin1delta (deletion, cell growth assay) PMID:18235227
- ski2 (Ski complex RNA helicase Ski2): ski2delta (deletion, cell growth assay) PMID:18684775
- snr1 (mitochondrial 37S ribosomal protein mS47): snr1delta (deletion, cell growth assay) PMID:23695164
- sod2 (manganese superoxide dismutase): sod2delta (deletion, cell growth assay) PMID:11350071
- spl1 (tRNA-Pro): spl1-1 (nucleotide_mutation, Not assayed or wild type, cell growth assay) PMID:19636559
- SPOM_SPAC13C5.04 (amidotransferase): SPAC13C5.04delta (deletion, cell growth assay) PMID:18684775
- srk1 (MAPK-activated protein kinase Srk1): srk1-T463A (amino_acid_mutation, Not assayed or wild type, cell growth assay) PMID:18272791; srk1delta (deletion, cell growth assay) PMID:15629716; srk1delta (deletion, cell growth assay) PMID:18272791
- ssp1 (calcium/calmodulin-dependent (CaMKK) protein kinase Ssp1): ssp1delta (deletion, cell growth assay) PMID:10233158; ssp1delta (deletion, cell growth assay) PMID:24451546
- sst2 (AMSH-like ubiquitin-specific protease): sst2delta (deletion, cell growth assay) PMID:18684775
- ste20 (target of rapamycin complex 2 subunit ste20): ste20delta (deletion, cell growth assay) PMID:18235227; ste20delta (deletion, cell growth assay) PMID:17261596
- sty1 (mitogen-activated protein kinase Sty1): spc1-AY (amino_acid_mutation, Not assayed or wild type, cell growth assay) PMID:9585506; sty1delta (deletion, cell growth assay) PMID:18684775; sty1delta (deletion, cell growth assay) PMID:10233158; 20 more
- sum2 (translation initiation inhibitor): sum2delta (deletion, cell growth assay) PMID:18684775
- tif308 (translation initiation factor eIF3h (p40)): tif308delta (deletion, cell growth assay) PMID:18684775
- tom70 (TOM complex subunit Tom70): tom70delta (deletion, cell growth assay) PMID:18684775
- tor1 (TORC2 serine/threonine protein kinase Tor1): tor1-g2 (partial_amino_acid_deletion, Not assayed or wild type, microscopy) PMID:12805221; tor1-AA (amino_acid_mutation, Not assayed or wild type, cell growth assay) PMID:34686329; tor1delta (deletion, cell growth assay) PMID:18235227; 4 more
- trk1 (plasma membrane potassium ion transmembrane transporter Trk1): trk1delta (deletion, cell growth assay) PMID:16164595; trk1delta (deletion, cell growth assay) PMID:15870269; trk1delta (deletion, cell growth assay) PMID:10629185; 1 more
- trk2 (plasma membrane potassium ion transmembrane transporter Trk2): trk2delta (deletion, cell growth assay) PMID:16164595; trk2delta (deletion, cell growth assay) PMID:10629185
- trm141 (actin binding methyltransferase): trm141delta (deletion, cell growth assay) PMID:18684775
- trx1 (thioredoxin Trx1): trx1delta (deletion, cell growth assay) PMID:18758731
- trx2 (thioredoxin Trx2): trx2delta (deletion, cell growth assay) PMID:18684775
- vps17 (retromer complex subunit Vps17): vps17delta (deletion, cell growth assay) PMID:18684775; vps17delta (deletion, cell growth assay) PMID:15189449
- vps29 (retromer complex subunit Vps29): vps29delta (deletion, cell growth assay) PMID:15189449
- vps35 (retromer complex subunit Vps35): vps35delta (deletion, cell growth assay) PMID:15189449
- vps5 (retromer complex subunit Vps5): vps5delta (deletion, cell growth assay) PMID:15189449
- vps66 (acyltransferase): vps66delta (deletion, cell growth assay) PMID:18684775
- wat1 (TOR complex subunit Wat1): wat1delta (deletion, cell growth assay) PMID:18235227
- wis1 (mitogen-activated protein kinase kinase Wis1): wis1delta (deletion, cell growth assay) PMID:7498541; wis1delta (deletion, cell growth assay) PMID:9135083; wis1delta (deletion, cell growth assay) PMID:10526174; 4 more
- yaf9 (NuA4 and Swr1 complex YEATS family subunit Yaf9): yaf9delta (deletion, cell growth assay) PMID:18684775
- ypa2 (serine/threonine-protein phosphatase 2A activator 2): ypa2delta (deletion, cell growth assay) PMID:18684775
- ypt4 (GTPase Ypt4): ypt4delta (deletion, cell growth assay) PMID:28944093
